Respiratory Alkalosis
Rattus norvegicus, Rat Genome Database disease ontology annotations

A state due to excess loss of carbon dioxide from the body. (Dorland, 27th ed)

Identifier: DOID:9008525
Synonyms: respiratory alkaloses
Parent terms: is a Hyperventilation; is a Alkalosis
Evidence codes: ISO sequence orthology

Genes annotated directly (1):
- Las1l (LAS1-like, ribosome biogenesis factor): ISO from ClinVar
